Organism: Drosophila melanogaster
Source: FlyEnrichr library GO Biological Process 2018
Set type: genes annotated to a Gene Ontology biological process

Genes (12):
- cry (cryptochrome)
- gl (glass)
- hid (head involution defective)
- jet (jetlag)
- norpA (no receptor potential A)
- Pdf (Pigment-dispersing factor)
- per (period)
- Plc21C (Phospholipase C at 21C)
- Rh5 (Rhodopsin 5)
- Rh6 (Rhodopsin 6)
- Rh7 (Rhodopsin 7)
- tim (timeless)

Gene list: photoperiodism (GO:0009648)
